A2M
Homo sapiens, Enrichr library BioPlex 2017

Set type: proteins that physically interact with the named protein or belong to its complex
Resource: http://bioplex.hms.harvard.edu/

Genes (15):
CRTAC1, EGFL7, EOGT, FKBP14, GALNT12, GDPD1, HAPLN3, LOXL1, METRN, METRNL, PDF, POGLUT1, PRADC1, PTX3, PZP
